PRSS12
Homo sapiens, miEAA, miRTarBase mature

microRNAs (9):
hsa-miR-1238-5p, hsa-miR-4658, hsa-miR-4802-3p, hsa-miR-574-5p, hsa-miR-6790-5p, hsa-miR-4758-5p, hsa-miR-526b-5p, hsa-miR-648, hsa-miR-3659
